Organism: Homo sapiens
Source: Harmonizome dataset PFOCR Pathway Figure Associations 2024
Set type: pathway
Association: protein-pathway associations extracted from figures in published literature
Measurement: association by literature curation

Genes (16):
- CD19 (CD19 molecule)
- MDM2 (MDM2 proto-oncogene)
- SYK (spleen associated tyrosine kinase)
- PTEN (phosphatase and tensin homolog)
- GRB2 (growth factor receptor bound protein 2)
- BCR (BCR activator of RhoGEF and GTPase)
- RHEB (Ras homolog, mTORC1 binding)
- MYC (MYC proto-oncogene, bHLH transcription factor)
- CD37 (CD37 molecule)
- GAL (galanin and GMAP prepropeptide)
- RBL2 (RB transcriptional corepressor like 2)
- MTOR (mechanistic target of rapamycin kinase)
- TSC2 (TSC complex subunit 2)
- RXRA (retinoid X receptor alpha)
- CASP9 (caspase 9)
- BAD (BCL2 associated agonist of cell death)

Gene list: PMC10476815__F6
Predicted targets of Ruxian Shuhou prescription in the PI3-Akt signaling pathway (Pathway Figure Optical Character Recognition, )
Study: PMC10476815
Link: https://pfocr.wikipathways.org/figures/PMC10476815__F6.html
